# proteasomal protein catabolic process

Organism: Rattus norvegicus
Source: Gene Ontology annotations
Aspect: biological process
Further genes annotated only to more specific terms: 406
Evidence codes: IBA biological aspect of ancestor; IEA electronic annotation; ISO sequence orthology; ISS sequence or structural similarity; NAS non-traceable author statement

The chemical reactions and pathways resulting in the breakdown of a protein or peptide by hydrolysis of its peptide bonds that is mediated by the proteasome.

Genes annotated directly (37):
- Adrm1 (ADRM1 26S proteasome ubiquitin receptor): involved in, NAS PMID:37228199
- Ate1 (arginyltransferase 1): acts upstream of or within, ISO | involved in, IBA
- Bag6 (BAG cochaperone 6): involved in, ISS; ISO
- Ddi1 (DDI proteasomal shuttling factor 1): involved in, ISS; IBA; IEA; ISO
- Dtx4 (deltex E3 ubiquitin ligase 4): involved in, ISO
- Nr1d1 (nuclear receptor subfamily 1, group D, member 1): involved in, ISS; ISO
- Pmaip1 (phorbol-12-myristate-13-acetate-induced protein 1): involved in, ISO
- Prpf19 (pre-mRNA processing factor 19): involved in, ISS; ISO
- Psma1 (proteasome 20S subunit alpha 1): involved in, NAS PMID:37228199; IEA; ISO
- Psma2 (proteasome 20S subunit alpha 2): involved in, NAS PMID:37228199; ISO
- Psma3 (proteasome 20S subunit alpha 3): involved in, NAS PMID:37228199; ISO
- Psma4 (proteasome 20S subunit alpha 4): involved in, NAS PMID:37228199; IEA; ISO
- Psma5 (proteasome 20S subunit alpha 5): involved in, NAS PMID:37228199; ISO
- Psma6 (proteasome 20S subunit alpha 6): involved in, NAS PMID:37228199; ISO
- Psma7 (proteasome 20S subunit alpha 7): involved in, NAS PMID:37228199; ISO
- Psmb1 (proteasome 20S subunit beta 1): involved in, NAS PMID:37228199; ISO
- Psmb2 (proteasome 20S subunit beta 2): involved in, NAS PMID:37228199; IEA; ISO
- Psmb3 (proteasome 20S subunit beta 3): involved in, NAS PMID:37228199; ISO
- Psmb4 (proteasome 20S subunit beta 4): involved in, NAS PMID:37228199; ISO
- Psmb5 (proteasome 20S subunit beta 5): involved in, NAS PMID:37228199; ISO
- Psmb6 (proteasome 20S subunit beta 6): involved in, NAS PMID:37228199; ISO
- Psmb7 (proteasome 20S subunit beta 7): involved in, NAS PMID:37228199; ISO
- Psmc1 (proteasome 26S subunit, ATPase 1): involved in, NAS PMID:37228199
- Psmc2 (proteasome 26S subunit, ATPase 2): involved in, NAS PMID:37228199
- Psmc3 (proteasome 26S subunit, ATPase 3): involved in, NAS PMID:37228199
- Psmc4 (proteasome 26S subunit, ATPase 4): involved in, NAS PMID:37228199
- Psmc5 (proteasome 26S subunit, ATPase 5): involved in, NAS PMID:37228199
- Psmc6 (proteasome 26S subunit, ATPase 6): involved in, NAS PMID:37228199
- Psmd1 (proteasome 26S subunit, non-ATPase 1): involved in, NAS PMID:37228199
- Psmd11 (proteasome 26S subunit, non-ATPase 11): involved in, NAS PMID:37228199
- Psmd13 (proteasome 26S subunit, non-ATPase 13): involved in, NAS PMID:37228199
- Psmd14 (proteasome 26S subunit, non-ATPase 14): involved in, NAS PMID:37228199
- Psmd2 (proteasome 26S subunit ubiquitin receptor, non-ATPase 2): involved in, NAS PMID:37228199
- Psmd7 (proteasome 26S subunit, non-ATPase 7): involved in, NAS PMID:37228199
- Psmd8 (proteasome 26S subunit, non-ATPase 8): involved in, NAS PMID:37228199
- Sem1 (SEM1 26S proteasome subunit): involved in, NAS PMID:37228199
- Vcp (valosin-containing protein): involved in, ISS; IEA; ISO

Genes annotated directly: acts upstream of or within, ISO (16):
- Cul4b (cullin 4B)
- Ankrd11 (ankyrin repeat domain 11)
- Socs6 (suppressor of cytokine signaling 6)
- Rnf170 (ring finger protein 170)
- Fbxo44 (F-box protein 44)
- Cuedc2 (CUE domain containing 2)
- Abcg2 (ATP binding cassette subfamily G member 2)
- Vhl (von Hippel-Lindau tumor suppressor)
- Ddb1 (damage-specific DNA binding protein 1)
- Abcb1a (ATP binding cassette subfamily B member 1A)
- Abcb1b (ATP-binding cassette, sub-family B member 1B)
- Filip1l (filamin A interacting protein 1-like)
- Pmp22 (peripheral myelin protein 22)
- Brinp1 (BMP/retinoic acid inducible neural specific 1)
- Ift80 (intraflagellar transport 80)
- Nub1 (negative regulator of ubiquitin-like proteins 1)

Genes annotated directly: involved in, IEA; ISO (6):
Ddi2, Psma8, Trim21, Marchf6, Rnf41, Prkn

Genes annotated directly: involved in, IEA (6):
- Derl1 (derlin 1)
- Derl2 (derlin 2)
- Derl3 (derlin 3)
- ENSRNOG00000066935
- Faf2 (Fas associated factor family member 2)
- LOC120094610 (derlin-1-like)

Complexes and other annotated entities (1):
- 30S proteasome complex: involved in, NAS PMID:37228199

Identifier: GO:0010498
Synonyms: proteasome-mediated protein catabolic process; proteasome-mediated protein catabolism
Parent terms: is a protein catabolic process
Child terms with annotated genes: proteasomal ubiquitin-independent protein catabolic process (4); ERAD pathway (89); proteasome-mediated ubiquitin-dependent protein catabolic process (373)
